# gga-miR-302d

Organism: Gallus gallus
Source: miRDB v6.0
Method: targets predicted by MirTarget, scored from 50 to 100; a score above 80 is most likely real

Predicted targets, score 80 to 90 (139):
- A1CF (APOBEC1 complementation factor)
- ABHD4 (abhydrolase domain containing 4)
- ABLIM2 (actin binding LIM protein family member 2)
- ACAA1 (acetyl-CoA acyltransferase 1)
- ACER3 (alkaline ceramidase 3)
- ADAMTS6 (ADAM metallopeptidase with thrombospondin type 1 motif 6)
- ALDH1A3 (aldehyde dehydrogenase 1 family member A3)
- ALDH1L2 (aldehyde dehydrogenase 1 family member L2)
- ARVCF (armadillo repeat gene deleted in velocardiofacial syndrome)
- ASH1L (ASH1 like histone lysine methyltransferase)
- ATE1 (arginyltransferase 1)
- BCL6 (BCL6 transcription repressor)
- BIRC7 (baculoviral IAP repeat containing 7)
- BNIP2 (BCL2 interacting protein 2)
- BORCS7 (BLOC-1 related complex subunit 7)
- BRMS1L (breast cancer metastasis-suppressor 1-like)
- BTBD10 (BTB domain containing 10)
- CA5A (carbonic anhydrase 5A)
- CADM2 (cell adhesion molecule 2)
- CASP2 (caspase 2)
- CBX7 (chromobox homolog 7)
- CCNI (cyclin I)
- CD80 (CD80 molecule)
- CDADC1 (cytidine and dCMP deaminase domain containing 1)
- CDCA4 (cell division cycle associated 4)
- CDS1 (CDP-diacylglycerol synthase 1)
- CEP85L (centrosomal protein 85 like)
- CHD9 (chromodomain helicase DNA binding protein 9)
- CPD (carboxypeptidase D)
- CREB5 (cAMP responsive element binding protein 5)
- DAGLA (diacylglycerol lipase alpha)
- DCUN1D1 (defective in cullin neddylation 1 domain containing 1)
- DDHD1 (DDHD domain containing 1)
- DEPTOR (DEP domain containing MTOR-interacting protein)
- DMXL1 (Dmx like 1)
- DOCK7 (dedicator of cytokinesis 7)
- EIF4E (eukaryotic translation initiation factor 4E)
- ENTPD2L (ectonucleoside triphosphate diphosphohydrolase 2 like)
- FAM210A (family with sequence similarity 210 member A)
- FBXO41 (F-box protein 41)
- FEM1C (fem-1 homolog C)
- FGF9 (fibroblast growth factor 9)
- FKBP15 (FK506 binding protein 15)
- FRMD1 (FERM domain containing 1)
- GFOD1 (glucose-fructose oxidoreductase domain containing 1)
- GNPNAT1 (glucosamine-phosphate N-acetyltransferase 1)
- HCN1 (hyperpolarization activated cyclic nucleotide gated potassium channel 1)
- HIF1AN (hypoxia inducible factor 1 alpha subunit inhibitor)
- HIPK3 (homeodomain interacting protein kinase 3)
- HN1 (hematological and neurological expressed 1)
- IGDCC3 (immunoglobulin superfamily DCC subclass member 3)
- IGFBP7 (insulin like growth factor binding protein 7)
- INO80 (INO80 complex subunit)
- IPO7 (importin 7)
- IQSEC1 (IQ motif and Sec7 domain 1)
- IRAK4 (interleukin 1 receptor associated kinase 4)
- ITGB8 (integrin subunit beta 8)
- JAZF1 (JAZF zinc finger 1)
- KCNJ8 (Potassium inwardly rectifying channel subfamily J member 8)
- KDM1B (lysine demethylase 1B)
- LCLAT1 (lysocardiolipin acyltransferase 1)
- LCOR (ligand dependent nuclear receptor corepressor)
- LHX8 (LIM homeobox 8)
- LIPA (lipase A, lysosomal acid type)
- LMO3 (LIM domain only 3)
- LOC101749175 (transmembrane protein 211-like)
- LOC107052143 (olfactory receptor 10A7-like)
- LRRC66 (leucine rich repeat containing 66)
- MAGI3 (membrane associated guanylate kinase, WW and PDZ domain containing 3)
- MAP3K2 (mitogen-activated protein kinase kinase kinase 2)
- MGLL (monoglyceride lipase)
- MIF4GD (MIF4G domain containing)
- MKNK2 (MAPK interacting serine/threonine kinase 2)
- MMACHC (methylmalonic aciduria (cobalamin deficiency) cblC type, with homocystinuria)
- MOSPD2 (motile sperm domain containing 2)
- MXRA5 (matrix remodeling associated 5)
- MYD88 (MYD88 innate immune signal transduction adaptor)
- NOS2 (nitric oxide synthase 2)
- NR4A3 (nuclear receptor subfamily 4 group A member 3)
- OLAH (oleoyl-ACP hydrolase)
- OSBPL5 (oxysterol binding protein like 5)
- OTUD6A (OTU deubiquitinase 6A)
- PAX5 (paired box 5)
- PCDH7 (protocadherin 7)
- PHC3 (polyhomeotic homolog 3)
- PIK3R2 (phosphoinositide-3-kinase regulatory subunit 2)
- PIP4K2A (phosphatidylinositol-5-phosphate 4-kinase type 2 alpha)
- PLAGL2 (PLAG1 like zinc finger 2)
- POLR3G (RNA polymerase III subunit G)
- PPP1R3A (protein phosphatase 1 regulatory subunit 3A)
- PPP2R2D (protein phosphatase 2 regulatory subunit Bdelta)
- PPP6C (protein phosphatase 6 catalytic subunit)
- PRDM16 (PR/SET domain 16)
- PSD3 (pleckstrin and Sec7 domain containing 3)
- PTP4A1 (protein tyrosine phosphatase type IVA, member 1)
- PXYLP1 (2-phosphoxylose phosphatase 1)
- RAB11FIP5 (RAB11 family interacting protein 5)
- RBM3 (RNA binding motif (RNP1, RRM) protein 3)
- RCAN3 (RCAN family member 3)
- REST (RE1 silencing transcription factor)
- RFTN2 (raftlin family member 2)
- RGMB (repulsive guidance molecule family member b)
- RICTOR (RPTOR independent companion of MTOR complex 2)
- RNF216 (ring finger protein 216)
- RTN1 (reticulon 1)
- RUBCN (rubicon autophagy regulator)
- RWDD3 (RWD domain containing 3)
- SBNO2 (strawberry notch homolog 2)
- SERTAD2 (SERTA domain containing 2)
- SKIDA1 (SKI/DACH domain containing 1)
- SLC31A2 (solute carrier family 31 member 2)
- SLC46A3 (solute carrier family 46 member 3)
- SLC9A3R2 (SLC9A3 regulator 2)
- SNX8 (sorting nexin 8)
- SPOP (speckle type BTB/POZ protein)
- SPPL2C (signal peptide peptidase like 2C)
- SUCO (SUN domain containing ossification factor)
- SUSD6 (sushi domain containing 6)
- TBC1D2B (TBC1 domain family member 2B)
- TIAM1 (T-cell lymphoma invasion and metastasis 1)
- TMEM254 (transmembrane protein 254)
- TOX (thymocyte selection associated high mobility group box)
- TRIL (TLR4 interactor with leucine rich repeats)
- TRIP11 (thyroid hormone receptor interactor 11)
- TSHZ3 (teashirt zinc finger homeobox 3)
- TUBB2A (tubulin, beta 2A class IIa)
- UBE2B (ubiquitin conjugating enzyme E2 B)
- UBE2W (ubiquitin conjugating enzyme E2 W (putative))
- UNC80 (unc-80 homolog, NALCN activator)
- VSX1 (visual system homeobox 1)
- WBSCR17 (Williams-Beuren syndrome chromosome region 17)
- WDR1 (WD repeat domain 1)
- WFS1 (wolframin ER transmembrane glycoprotein)
- ZBED1 (zinc finger BED-type containing 1)
- ZC2HC1C (zinc finger C2HC-type containing 1C)
- ZMYND12 (zinc finger MYND-type containing 12)
- ZNF148 (zinc finger protein 148)
- ZNF800 (zinc finger protein 800)
- ZNF827 (zinc finger protein 827)

Predicted targets, score 90 to 100 (108):
E2F5, HS3ST5, PRR16, CNOT6L, NPAS3, ZNF367, PBX3, ADGRA2, YOD1, BTG1, HPS5, LNX1, IL1RAPL1, FGD4, STX11, SCN2A, UHRF2, GPI, VLDLR, CLOCK, C6orf132, PIKFYVE, FAM168B, KPNA2, LATS2,
SUCLA2, ADAP1L, COL4A3, NR2C2, DENND5B, TNRC18, FRMD4A, BNIP3L, TGFBR2, AKTIP, FGD5, EDNRA, PRRG1, UNKL, TFAP4, CARD19, SYNE3, PRSS23, ACOX1, RPS6KA6, SNRK, MEF2A, GINM1, MARCHF8, RB1CC1,
FZD6, ASAP1, SETBP1, PRIMPOL, CDK6, DNAJC21, ABHD3, GPR161, ARHGEF10, ZNRF3, HLF, TNKS2, NFIB, AHR1A, SLAIN1, UPF3A, CYP2U1, TLE4, KAT2B, ARID4B, DENND10, RAB5C, GUCY1A3, ABHD2, WNT9A,
TRPS1, KCNJ1, SLC22A23, EDNRB, FZD3, KLF3, GPR6, MAP3K14, RDX, DMC1, ARID4A, PDIK1L, MXI1, MXD4, ABCB9, SH3D19, PNPLA3, HDX, DAB2, HIVEP3, JMY, E2F7, TOR2A, ZBTB43, ATOH8,
MIER3, CFL2, RELCH, WDR37, MYCN, TAF5, ZCCHC24, SCUBE1

Transcript models since retired from RefSeq, score 80 or more (121):
- XM_001234035
- XM_003641409
- XM_003641410
- XM_004935478
- XM_004935577
- XM_004937734
- XM_004938382
- XM_004938794
- XM_004940521
- XM_004941881
- XM_004941932
- XM_004941933
- XM_004942677
- XM_004942680
- XM_004943815
- XM_004943816
- XM_004947726
- XM_015275474
- XM_015275556
- XM_015275967
- XM_015275975
- XM_015276045
- XM_015276619
- XM_015276666
- XM_015277235
- XM_015277657
- XM_015277658
- XM_015277659
- XM_015278281
- XM_015278653
- XM_015279006
- XM_015279837
- XM_015280077
- XM_015280079
- XM_015280081
- XM_015280082
- XM_015280233
- XM_015280834
- XM_015281244
- XM_015281322
- XM_015281412
- XM_015281499
- XM_015281988
- XM_015281989
- XM_015282674
- XM_015283042
- XM_015283134
- XM_015283135
- XM_015283162
- XM_015283863
- XM_015283993
- XM_015284583
- XM_015284624
- XM_015284827
- XM_015284942
- XM_015285396
- XM_015286243
- XM_015287068
- XM_015287073
- XM_015288379
- XM_015288380
- XM_015288381
- XM_015288382
- XM_015288384
- XM_015288580
- XM_015288651
- XM_015288854
- XM_015288982
- XM_015289064
- XM_015289408
- XM_015289409
- XM_015289410
- XM_015289532
- XM_015289533
- XM_015289537
- XM_015289788
- XM_015289967
- XM_015291127
- XM_015291128
- XM_015291129
- XM_015291130
- XM_015291131
- XM_015291132
- XM_015291134
- XM_015291135
- XM_015291136
- XM_015291139
- XM_015291140
- XM_015291143
- XM_015291145
- XM_015291146
- XM_015291186
- XM_015292024
- XM_015292118
- XM_015292358
- XM_015292359
- XM_015292379
- XM_015292386
- XM_015292433
- XM_015292693
- XM_015293213
- XM_015293455
- XM_015293464
- XM_015293465
- XM_015295121
- XM_015296458
- XM_015296643
- XM_015297085
- XM_015297087
- XM_015299224
- XM_015299225
- XM_015299226
- XM_015299636
- XM_015299657
- XM_015301833
- XM_015301839
- XM_015301861
- XM_416699
- XM_421333
- XM_421376
- XM_425704
